Structure: ray 4
Species: Caenorhabditis elegans
Database: Alliance of Genome Resources curated wild-type expression
Description: male sensory organ, fourth from most anterior.
Identifier: WBbt:0006949
Parent terms: is a ray
Child terms with annotated genes: ray 4 left (39); ray 4 right (39)

Genes expressed here (1):
- lgc-35 (Gamma-aminobutyric acid receptor subunit beta): (Nematoda Life Stage, in situ reporter) PMID:25673867

Further genes annotated to more specific terms (39):
arl-13 arl-6 atp-2 bbs-1 bbs-2 bbs-5 bbs-8 ceh-13 che-13 che-2 cho-1 crim-1 cwp-5 dmd-3 eat-20 ida-1 ins-2 klp-6 ldb-1 lov-1 mab-20 mab-21 mab-23 mab-3 mab-7
mec-6 nphp-1 nphp-4 osm-12 osm-5 osm-9 pkd-2 ram-5 sin-3 sop-3 stam-1 sto-3 unc-130 unc-17
